Organism: Caenorhabditis elegans
Source: WormEnrichr library Coexpression Predicted GO Molecular Function 2018
Set type: genes predicted for the term from their co-expression with genes already linked to it

Genes (113):
- cam-1 (Tyrosine-protein kinase receptor cam-1)
- eef-1A.1 (Elongation factor 1-alpha)
- cap-2 (F-actin-capping protein subunit beta)
- sec-61.A (Translocon Sec61/SecY plug domain-containing protein)
- pkn-1 (protein kinase C)
- dnc-1 (Dynactin subunit 1;Dynein associated protein domain-containing protein)
- asna-1 (ATPase asna-1)
- gex-2 (Cytoplasmic FMR1-interacting protein homolog)
- pdi-3 (Protein disulfide-isomerase)
- cyn-6 (Peptidyl-prolyl cis-trans isomerase 6)
- rnp-4 (RNA-binding protein rnp-4)
- dpy-11 (Thioredoxin-related transmembrane protein 1)
- htz-1 (Histone H2A.V)
- ptrn-1 (Patronin (microtubule-binding protein) homolog)
- hadb-1 (putative 3-ketoacyl-CoA thiolase)
- ebp-1 (microtubule End Binding Protein)
- rme-6 (Receptor-mediated endocytosis protein 6)
- calu-1 (EF-hand domain-containing protein;Reticulocalbin-3)
- ttx-7 (Inositol monophosphatase ttx-7)
- ostb-1 (Dolichyl-diphosphooligosaccharide--protein glycosyltransferase 48 kDa subunit)
- cdk-4 (Cyclin-dependent kinase 4 homolog)
- cdc-25.2 (M-phase inducer phosphatase;M-phase inducer phosphatase cdc-25.2)
- tbg-1 (Tubulin gamma chain)
- teg-4 (Splicing factor 3B subunit 3)
- erd-2.2 (ER lumen protein-retaining receptor erd-2.2)
- dao-3 (C-1-tetrahydrofolate synthase, cytoplasmic)
- rga-9 (Rho-GAP domain-containing protein)
- R03E9.2 (Glycosyl hydrolase family 63 C-terminal domain-containing protein)
- T04B8.5 (Solute carrier family 12 member 9)
- ZK686.3 (putative dolichyl-diphosphooligosaccharide--protein glycosyltransferase subunit 3)
- hmp-2 (Armadillo/beta-catenin-like repeat protein;Beta-catenin-like protein hmp-2)
- W04B5.5 (non-specific serine/threonine protein kinase)
- sup-26 (RRM domain-containing protein)
- tbb-1 (Tubulin beta chain)
- acdh-7 (Medium-chain specific acyl-CoA dehydrogenase, mitochondrial)
- ced-4 (Cell death protein 4)
- cyn-5 (Peptidyl-prolyl cis-trans isomerase 5)
- sor-1 (Sop-2-related protein 1)
- sca-1 (Calcium-transporting ATPase)
- W09C3.4 (putative DNA-directed RNA polymerase III subunit RPC6)
- rsp-6 (putative splicing factor, arginine/serine-rich 6)
- pcn-1 (Proliferating cell nuclear antigen)
- osg-1 (Rho guanine nucleotide exchange factor osg-1)
- efn-4 (Ephrin-4)
- unc-78 (Actin-interacting protein 1)
- pan-1 (P-granule-associated novel protein 1)
- pdi-1 (Protein disulfide-isomerase 1)
- inx-3 (Innexin-3)
- pcm-1 (Protein-L-isoaspartate O-methyltransferase)
- hrpa-1 (Heterogeneous nuclear ribonucleoprotein A1)
- rpac-40 (DNA-directed RNA polymerases I and III subunit RPAC1)
- dpt-1 (Dipeptidyl peptidase 3)
- pig-1 (Maternal embryonic leucine zipper kinase)
- acdh-10 (putative medium-chain specific acyl-CoA dehydrogenase 10, mitochondrial)
- mgrn-1 (RING-type E3 ubiquitin transferase)
- vps-41 (Vacuolar protein sorting-associated protein 41 homolog)
- rgs-7 (C2 domain-containing protein;RGS domain-containing protein;Regulator of G-protein signaling rgs-7)
- aat-3 (Large neutral amino acids transporter small subunit 1)
- cdk-1 (Cyclin-dependent kinase 1)
- dnj-7 (J domain-containing protein)
- ostd-1 (Dolichyl-diphosphooligosaccharide--protein glycosyltransferase subunit 2)
- slc-36.1 (Amino acid transporter transmembrane domain-containing protein)
- swan-1 (WD_REPEATS_REGION domain-containing protein)
- lsy-2 (Zinc finger protein lsy-2)
- hsp-3 (Heat shock 70 kDa protein C)
- pkc-3 (Protein kinase C-like 3)
- swt-4 (Sugar transporter SWEET)
- ugt-57 (glucuronosyltransferase)
- phy-2 (Prolyl 4-hydroxylase subunit alpha-2)
- dpy-19 (C-mannosyltransferase dpy-19)
- eif-2Bepsilon (Translation initiation factor eIF2B subunit epsilon)
- pbrm-1 (Bromo domain-containing protein;HMG box domain-containing protein)
- hmg-1.2 (High mobility group protein 1.2)
- cyb-3 (G2/mitotic-specific cyclin-B3)
- let-268 (Procollagen-lysine,2-oxoglutarate 5-dioxygenase)
- arf-1 (ADP-ribosylation factor 1-like 2)
- cwn-1 (Protein Wnt-1)
- phdh-1 (D-3-phosphoglycerate dehydrogenase)
- ZK1127.5 (putative RNA 3'-terminal phosphate cyclase-like protein)
- gly-11 (Putative polypeptide N-acetylgalactosaminyltransferase 11)
- alg-2 (Protein argonaute-1)
- grh-1 (GRHL1/CP2 C-terminal domain-containing protein;Grainyhead-like protein 1 homolog;Grh/CP2 DB domain-containing protein)
- Y82E9BR.3 (ATP synthase c subunit)
- R09E10.5 (uncharacterized protein)
- C14B9.2 (putative protein disulfide-isomerase A4)
- chd-3 (Chromodomain-helicase-DNA-binding protein 3 homolog)
- lgl-1 (Lethal giant larvae homologue 2 domain-containing protein)
- acn-1 (Inactive angiotensin-converting enzyme-related protein)
- moc-1 (MoaB/Mog domain-containing protein)
- Y59A8B.8 (Gamma-soluble NSF attachment protein)
- gakh-1 (Protein kinase domain-containing protein)
- crt-1 (Calreticulin)
- dlg-1 (Disks large homolog 1)
- cht-1 (putative endochitinase)
- tba-1 (Tubulin alpha chain)
- sop-2 (Polycomb protein sop-2;SAM domain-containing protein)
- ife-4 (Eukaryotic translation initiation factor 4E-4)
- stt-3 (Dolichyl-diphosphooligosaccharide--protein glycosyltransferase subunit stt-3)
- zipt-7.2 (Zinc transporter zipt-7.2)
- dpy-18 (Prolyl 4-hydroxylase subunit alpha-1)
- uggt-1 (UDP-Glucose Glycoprotein glucosylTransferase)
- wdr-5.1 (WD repeat-containing protein wdr-5.1)
- imp-2 (Intramembrane protease 2)
- rsp-2 (putative splicing factor, arginine/serine-rich 2)
- cdl-1 (Histone RNA hairpin-binding protein)
- dpy-27 (Chromosome condensation protein dpy-27)
- Y105E8B.9 (Beta-glucuronidase)
- ebax-1 (SWIM-type domain-containing protein)
- zen-4 (Kinesin-like protein)
- F47B7.2 (Sulfhydryl oxidase)
- myrf-2 (Myelin regulatory factor homolog 2, N-terminal)
- his-72 (Histone H3.3 type 2)
- cap-1 (F-actin-capping protein subunit alpha)

Gene set: transferase activity, transferring amino-acyl groups (GO:0016755)
